Organism: Homo sapiens
Source: Enrichr library Enrichr Submissions TF-Gene Coocurrence
Set type: genes that most often occur with a transcription factor in gene lists submitted by users
Resource: http://amp.pharm.mssm.edu/Enrichr

Genes (299):
JUN, GLS, NUFIP2, MBNL2, UGCG, CD44, PRKCSH, HNRNPA2B1, ZFR, INO80, MYH9, RBM26, LRIG1, RAPGEF6, PRG2, JMJD1C, DDX3X, CHD2, LPP, NFAT5, HIF1A, DOCK10, TIA1, PIK3R1, CSTB,
FNDC3A, REL, STIP1, ROCK1, SON, RBM39, DST, EPRS1, SRSF3, JUNB, IQGAP1, BCLAF1, MIER1, TCF4, PPP1CB, PTPN12, PDPK1, NUCLEOLIN, KLF10, HOOK1, RBM25, TTC3, DDR2, IFNGR2, ASH1L,
VCL, RANBP2, FEM1C, ARPC2, KAT2B, ZFP36, IL6ST, ATF4, TOP2B, OGA, DUSP1, RAD50, B3GNT2, PIGU, SGK1, HSP90B1, NOTCH2, OGT, THOC2, ITM2C, DDX5, JAK2, ARID4A, ALCAM, MBNL1,
EGR1, EIF1, TM9SF2, BIRC2, SPTBN1, MAP4K5, IVNS1ABP, ZFP36L1, PPP1R12A, CHD1, S100A11, TMED10, USP9X, NSD1, CDKN1A, DNMT1, NAP1L1, DDX17, CD47, HSP90AA1, UBE2D3, AURKB, TXNDC11, HNRNPA3, PPP1R15A,
WSB1, STAT3, FNIP1, RICTOR, MYCBP2, KMT2C, TXNIP, YWHAZ, LRRFIP1, TIAL1, PXDN, SETD2, EFNA2, B2M, TENT5A, ACTR2, PRRC2C, ATRX, CREM, POLR1G, SERINC3, PABPC1, CELSR1, ZNF638, HSPA5,
TRAF3, SMARCA2, OSER1, IGF1R, MACF1, IRF1, RSL1D1, ARID4B, NFKB1, KIF5B, LITAF, PRXL2A, DHX15, COLEC11, PITRM1, ACTN1, MALAT1, ASAP1, HSPA8, HNRNPU, SRSF11, MRPS7, CCAR1, NCOA3, MYO1B,
XRN1, SAMHD1, ZFC3H1, ARFGEF1, DNAJB4, SRSF5, MAP3K8, TNRC6A, DNPEP, ATF7IP, PUM2, SLTM, MTUS1, ARHGEF2, NFIL3, DOCK9, FOXO1, DPYSL2, PRP4K, BRWD1, EIF4G2, BTG1, TRIB1, RSBN1, LUC7L3,
SPAG9, HHAT, CHD6, TNRC6B, ANXA2, HSPD1, PARK7, MAP4K4, MORC3, ZC3HAV1, LNPEP, ANKRD12, NR3C1, RBM5, MATR3, NLRP6, HOOK2, KLF6, NKTR, CAMTA1, FNBP4, PELI1, NUPR1, HNRNPH1, PRNP,
FOS, CCNL1, CALU, KMT2E, HOOK3, FRYL, ARID5B, SRCAP, RSRC2, ATP2A2, GNAS, ZMYND8, CFLAR, HECTD1, AFF1, NFKBIZ, PTPN1, PRPF38B, CPEB4, FUBP1, FTH1, AHNAK, TFRC, BHLHE40, USP34,
ERRFI1, ACTB, FLNB, PHACTR2, WNK1, CCL2, GTPBP4, EZR, NIPBL, ZMIZ1, HECA, PFKFB3, S100A10, NEAT1, GDI2, BAZ2B, CHD9, VIM, YTHDC1, NFKBIA, ERBIN, SMG1, EIF4A2, BIRC6, CLK4,
LMNA, NOTCH1, IRF8, SERBP1, TRIP12, TNC, ID2, KTN1, STAT1, CAPRIN1, ICAM1, PTBP3, ID3, SMAD7, TOP1, SRSF1, HNRNPDL, TNFAIP3, CIRBP, CTDSP2, CEBPB, ADK, RBMS1, CLIC4, G3BP2,
ITGB1, CYRIB, ARF4, TBL1XR1, CLTC, PNISR, DDX6, MARCKS, FOSL2, PKN1, BTG2, EIF3A, KMT5B, ZFHX3, DUSP6, NCOA1, SYNCRIP, ATXN2L, DDIT4, PHIP, FCHO2, NAMPT, SLC38A2, SF3B1

Gene list: ZC3H7A
